# positive regulation of actin filament depolymerization

Organism: Caenorhabditis elegans
Source: Gene Ontology annotations
Aspect: biological process
Evidence codes: IDA direct assay

Any process that activates or increases the frequency, rate or extent of actin depolymerization.

Genes annotated directly (1):
- unc-78 (Actin-interacting protein 1): involved in, IDA PMID:12953066

Identifier: GO:0030836
Synonyms: actin filament destabilization; positive regulation of actin depolymerization; up regulation of actin filament depolymerization; up-regulation of actin filament depolymerization; upregulation of actin filament depolymerization
Parent terms: is a regulation of actin filament depolymerization; is a positive regulation of cytoskeleton organization; is a positive regulation of protein depolymerization; is a positive regulation of supramolecular fiber organization
Regulates: positively regulates actin filament depolymerization
